GO term: protein-disulfide reductase activity
Species: Gallus gallus
Database: Gene Ontology annotations
Description: Catalysis of the reaction: a protein with reduced sulfide groups = a protein with oxidized disulfide bonds.
Identifier: GO:0015035
Synonyms: peptide disulfide oxidoreductase activity; peptide disulphide oxidoreductase activity; protein disulfide oxidoreductase activity; protein disulfide-oxidoreductase activity; protein disulphide oxidoreductase activity
Parent terms: is a disulfide oxidoreductase activity; is a catalytic activity, acting on a protein
Child terms with annotated genes: flavin-dependent sulfhydryl oxidase activity (3); protein-disulfide reductase (glutathione) activity (3); protein-disulfide reductase [NAD(P)H] activity (6)
Aspect: molecular function
Evidence codes: IBA biological aspect of ancestor; IEA electronic annotation

Genes annotated directly (1):
- LOC107049459 (thioredoxin-like protein 1): enables, IBA

Genes annotated directly: enables, IEA (11):
CCS GFER P4HB PDIA2 PDIA3 PDIA4 SCO2 TMX3 TXN2 TXNDC12 TXNDC5

Genes annotated directly: enables, IBA; IEA (4):
COA6, PDIA6, DNAJC10, GLRX2

Genes annotated directly: enables, IEA; IBA (4):
- CHCHD4 (coiled-coil-helix-coiled-coil-helix domain containing 4)
- ERO1A (endoplasmic reticulum oxidoreductase 1 alpha)
- ERO1B (endoplasmic reticulum oxidoreductase 1 beta)
- TXN (thioredoxin)

Further genes annotated to more specific terms (9):
- TXNRD1 (thioredoxin reductase 1)
- TXNDC17 (thioredoxin domain containing 17)
- QSOX1 (quiescin Q6 sulfhydryl oxidase 1)
- QSOX2 (quiescin sulfhydryl oxidase 2)
- TXNRD2 (thioredoxin reductase 2)
- SELENOT (selenoprotein T)
- NXN (nucleoredoxin)
- TXNRD3 (thioredoxin reductase 3)
- CLIC3 (chloride intracellular channel 3)
